Organism: Mus musculus
Source: DIANA-TarBase v9

Targets supported by HITS-CLIP (35):
Hapstr1, Rnf144b, Emp1, Ddx17, Nup155, mt-Cytb, Rad21, Ppfia1, Cd53, Smarcad1, Cpsf3, Kat6a, Mpp1, Pdk1, Ucp2, Mib1, Flna, Snx2, Ncapd3, Grsf1, Cdk17, Ascc3, Stag2, Dock2, Acacb,
P4hb, Samtor, Usp9x, Myo5a, Septin2, Pik3r1, Kcnj2, Xiap, Phf6, Mbnl1

Targets supported by qCLASH (1):
Rps27rt

microRNA: mmu-miR-16-2-3p
